Disease: platelet-type bleeding disorder 3
Species: Rattus norvegicus
Database: Alliance of Genome Resources disease annotations
Description: A blood platelet disease characterized by enhanced binding of von Willebrand factor by the platelet glycoprotein Ib receptor complex that has material basis in mutation in the GP1BA gene on chromosome 17p13.2.
Identifier: DOID:0111056
Synonyms: BDPLT3; pseudo-Von Willebrand disease; PT-VWD; Von Willebrand disease, platelet type; VWDP
Parent terms: is a autosomal dominant disease; is a von Willebrand's disease; is a Inherited Blood Coagulation Disease
Evidence codes: IEA electronic annotation

Associated genes (1):
- Gp1ba (glycoprotein Ib platelet subunit alpha): implicated via orthology, IEA based on GP1BA (Hsa)
